Organism: Homo sapiens
Source: DSigDB
Evidence: kinase inhibitor profiling, MRC panel

Targets (1):
- CSNK1D (casein kinase 1 delta): 12.0% of control activity at 25.00uM

Compound: CKI-7
